cic (capicua)
Drosophila melanogaster, TFLink, small-scale evidence

Targets (5):
- dpp (decapentaplegic): electrophoretic mobility shift assay [REDfly]; PMID 29432195, 20965965
- hkb (huckebein): chromatin immunoprecipitation assay,electrophoretic mobility shift assay [GTRD,REDfly]; PMID 20965965, 21270056, 27924024
- tld (tolloid): chromatin immunoprecipitation assay,electrophoretic mobility shift assay [GTRD,REDfly]; PMID 29432195, 27924024, 20965965
- tll (tailless): chromatin immunoprecipitation assay,electrophoretic mobility shift assay [GTRD,REDfly]; PMID 20965965, 21270056, 27924024
- zen (zerknullt): electrophoretic mobility shift assay [REDfly]; PMID 20965965, 25059278
